NRF1 (nuclear respiratory factor 1)
Homo sapiens, ChEA3 tissue library, pancreas

Content: genes co-expressed with the factor in samples of this tissue

Co-expressed genes (300):
TAF5L CDC14A ETS1 SF3A1 SF3B2 RMC1 RIPK1 SAP30L NOP14 PRPF19 NCOA5 ZNF317 MRPS31P4 UBE2J1 TBC1D15 UBR7 TGFBRAP1 USP12 DAP UBE2Q1 CCNY TTLL11 CDYL2 GAB2 BCL2L11
ZBTB49 RBM22 SP2 LRRFIP2 IP6K1 HECA BUD13 MTMR12 GNA13 QRICH1 LIN54 MDC1 WDR37 SNRK RP11-343C2.11 SENP1 TADA2B MSL2 LSM14A TATDN2 HNRNPM UBE2FP1 ZNF800 MSANTD3 ZNF398
TBC1D22B KCMF1 CNOT6L RNF38 MBD2 CSNK2A2 SBDSP1 BLTP3B KBTBD2 UBAP1 S1PR1 NFATC2 CEP120 PPP3R1 YY1AP1 ZBTB14 TAB2 CDKN2AIP EPC2 ZSCAN32 UIMC1 PTPRA TBCEL PPP3CC ST7
C8orf33 RBP7 AC125232.1 ARHGAP31 CDC42SE2 KLHL18 ILRUN IK ASB7 RNF4 OSBPL11 AC003002.6 FAM117A PSMD2 SLAIN2 GLE1 PPM1B TMEM170B ZRANB1 AP4E1 BICRAL BZW1P2 LRRC8B EIF3D AAR2
ATE1 DAZAP2 TRAPPC10 ETV3 WBP11 BCL7B SCAF8 HIPK1 FOXJ2 MAPKAPK2 POLE3 DIAPH1 HIPK3 KCTD2 CRY1 FECH IPPK VAMP7 FOXJ3 ATXN1L CDYL BCL2L2-PABPN1 NUP153 ZNF777 PI4K2A
MIEF1 TRIM35 SNX11 CUL1 AKIRIN2 NFKB1 PTP4A2 PEA15 PALM2AKAP2 THAP12 DOCK4 TUBGCP3 RIOK3 RC3H2 DENND6A STK40 TP53BP2 NR1D2 IPMK MTM1 DCLRE1B MSN ZCCHC2 TLE4 MAP2K3
TBK1 INTS15 OR2C3 ANKRD18EP TBC1D25 TMCC2 PCBP2 PPM1A XRCC6 RNF11 MTMR10 IKZF5 PRKCQ SETD3 PARN CFAP184 ZNF510 CDC14B RP11-673E1.3 SIN3A KBTBD8 RRAGC RBM27 LANCL2 TSPAN33
FBXO11 UBQLN1 C2orf69 ROPN1L AC093616.4 PPP6C GPRIN1 PEX5 MAPKAPK3 RBMXL1 NLRP2B PRKACA VPS26B GID4 LRCH1 TMEM268 RP11-438J1.1 CHTF8 POLDIP3 RP11-20I23.1 MYRIP ELK3 ZC3H12C DDX20 AFG3L2
SHOC2 SH2B3 FHIP2A CNTF TFIP11 ZBTB6 CYLD DHX35 PIK3CB XXBAC-BPG32J3.22 PSMF1 ZBTB2 ZNF79 PIK3CA STX11 RNF10 PPP1R16B CSGALNACT2 RPL23AP42 AC005682.6 LYN FAM168B THEM5 RPRD1B PRDM4
RP11-50D9.1 PTDSS1 LRRC37A16P ASB13 RPS3AP6 AC079325.6 LMO2 TRIM39 MIER1 TLK2 USP7 PATL1 RP11-529K1.3 STAG1 SMAP2 BCL6B BYSL RYBP PDE4B SNIP1 GABPA RP11-729L2.2 RHOA PHF7 ZFP91
RP11-727A23.1 SLC25A38 HERPUD2 URI1 ZNF343 ZNF346 BMX KCTD20 CUL3 BAG5 MID2 ZBTB9 TCAF2P1 RP13-582O9.6 WDR26 ERG CASC3 SAMTOR ADIPOR1 NLRP3 BRAP WASHC2C ZSCAN12 POLDIP2 BNIP2
ZXDC ABI1 ARL8B FASTKD5 DEDD SLC7A1 ZNF263 CPSF7 SOCS4 GOLGA5 CIZ1 DGKG FYTTD1 PTCHD3P1 HNRNPK RASSF5 TATDN2P2 PCGF5 OBI1 ARPC4-TTLL3 SRXN1 KAT5 FKBP5 RAPGEF1 KDM1B
